# negative regulation of centriole replication (GO:0046600)

Organism: Rattus norvegicus
Source: miEAA, GO Annotations indirect mature

microRNAs (1):
- rno-miR-25-3p
